Organism: Rattus norvegicus
Source: SMPDB, Enrichment Map gene sets
Note: members projected from human orthologs

Genes (12):
Arg1, Asl, Ass1, Cps1, Gls2, Glud1, Got2, Gpt, Otc, Slc1a4, Slc1a5, Slc25a15

Pathway: Carbamoyl Phosphate Synthetase Deficiency
Identifier: SMP0000002
